# Kdm2b (lysine (K)-specific demethylase 2B) (part 1 of 4)

Organism: Mus musculus
Source: TFLink, small- and large-scale evidence

Targets (12686):
1110004F10Rik, 1500011B03Rik, 1600014C23Rik, 1700001O22Rik, 1700003F12Rik, 1700012B07Rik, 1700013H16Rik, 1700020L13Rik, 1700028K03Rik, 1700056E22Rik, 1700064H15Rik, 1700102P08Rik, 1700109H08Rik, 1810010H24Rik, 1810024B03Rik, 1810049J17Rik, 1810062G17Rik, 2010109A12Rik, 2010315B03Rik, 2200002D01Rik, 2210016L21Rik, 2210418O10Rik, 2310009B15Rik, 2310022A10Rik, 2310033P09Rik,
2310057M21Rik, 2310061I04Rik, 2410002F23Rik, 2410137M14Rik, 2610042L04Rik, 2610318N02Rik, 2700049A03Rik, 2810021J22Rik, 2810408A11Rik, 3110001I22Rik, 3110018I06Rik, 3110070M22Rik, 3110082J24Rik, 4833439L19Rik, 4921504E06Rik, 4930402K13Rik, 4930408O17Rik, 4930444P10Rik, 4930447C04Rik, 4930503B20Rik, 4930503L19Rik, 4930507D05Rik, 4930519G04Rik, 4930519P11Rik, 4930522L14Rik,
4930523C07Rik, 4930524J08Rik, 4930535I16Rik, 4930544D05Rik, 4930544G11Rik, 4930558K02Rik, 4930583I09Rik, 4931422A03Rik, 4933406P04Rik, 4933408J17Rik, 4933424G06Rik, 4933427D06Rik, 4933427D14Rik, 4933428G20Rik, 4933430I17Rik, 5730507C01Rik, 5730522E02Rik, 5730596B20Rik, 6330409D20Rik, 6430548M08Rik, 6430550D23Rik, 6820408C15Rik, 9030612E09Rik, 9030624G23Rik, 9130008F23Rik,
9130213A22Rik, 9130230L23Rik, 9230112D13Rik, 9330161L09Rik, 9430015G10Rik, 9430097D07Rik, 9530068E07Rik, A030005K14Rik, A130057D12Rik, A230052G05Rik, A2m, A330017A19Rik, A430033K04Rik, A530084C06Rik, A630001G21Rik, A730015C16Rik, A730049H05Rik, A730071L15Rik, A830005F24Rik, A830031A19Rik, A930002H24Rik, A930004D18Rik, A930033H14Rik, AA474408, Aaas,
Aacs, Aadacl3, Aadat, Aagab, Aak1, Aamdc, Aamp, Aanat, Aar2, Aars1, Aars2, Aarsd1, Aasdh, Aasdhppt, Aatf, Aatk, Abat, Abca1, Abca14, Abca15, Abca16, Abca17, Abca2, Abca3, Abca5,
Abca7, Abca8b, Abcb10, Abcb1a, Abcb1b, Abcb4, Abcb6, Abcb7, Abcc1, Abcc10, Abcc12, Abcc2, Abcc3, Abcc4, Abcc5, Abcc8, Abcc9, Abcd1, Abcd3, Abcd4, Abcf1, Abcf2, Abcf3, Abcg1, Abcg2,
Abcg4, Abcg8, Abhd10, Abhd11, Abhd12, Abhd12b, Abhd14a, Abhd14b, Abhd15, Abhd16a, Abhd17a, Abhd17b, Abhd17c, Abhd18, Abhd2, Abhd3, Abhd4, Abhd5, Abhd6, Abhd8, Abi2, Abi3, Abi3bp, Abitram, Abl1,
Abl2, Ablim1, Ablim2, Abo, Abr, Abraxas1, Abraxas2, Abt1, Abtb1, Abtb2, Abtb3, Acaa1a, Acaa2, Acaca, Acacb, Acad10, Acad11, Acad12, Acad8, Acad9, Acadl, Acadm, Acads, Acadsb, Acan,
Acap1, Acap3, Acat1, Acat2, Acbd3, Acbd4, Acbd5, Acbd6, Acbd7, Accs, Acd, Ace, Acer1, Acer2, Acer3, Ache, Acin1, Ackr3, Ackr4, Acly, Aco2, Acot1, Acot11, Acot12, Acot13,
Acot2, Acot4, Acot7, Acot8, Acox1, Acox3, Acp1, Acp2, Acp5, Acp6, Acp7, Acrbp, Acsf2, Acsf3, Acsl1, Acsl3, Acsl4, Acsl6, Acsm3, Acss1, Acss2, Acss3, Actb, Actg1, Actl6a,
Actl6b, Actn1, Actn2, Actn3, Actr10, Actr1a, Actr1b, Actr2, Actr3, Actr3b, Actr5, Actr6, Actrt3, Acvr1, Acvr1b, Acvr1c, Acvr2a, Acvr2b, Acvrl1, Acy1, Adad1, Adad2, Adam10, Adam11, Adam12,
Adam15, Adam17, Adam19, Adam22, Adam23, Adam28, Adam3, Adam30, Adam32, Adam33, Adam5, Adam8, Adam9, Adamts1, Adamts10, Adamts14, Adamts15, Adamts16, Adamts17, Adamts18, Adamts19, Adamts2, Adamts20, Adamts3, Adamts4,
Adamts5, Adamts6, Adamts7, Adamts8, Adamts9, Adamtsl1, Adamtsl3, Adamtsl4, Adamtsl5, Adap1, Adar, Adarb1, Adarb2, Adat1, Adat2, Adck1, Adck2, Adck5, Adcy1, Adcy10, Adcy3, Adcy4, Adcy7, Adcy8, Adcy9,
Adcyap1r1, Add1, Add3, Adgb, Adgra1, Adgra2, Adgra3, Adgrb1, Adgrb2, Adgrb3, Adgre5, Adgrf2, Adgrg2, Adgrg6, Adgrl1, Adgrl2, Adgrl3, Adgrl4, Adgrv1, Adh1, Adh5, Adh6b, Adh7, Adi1, Adipor1,
Adipor2, Adk, Adm2, Adnp, Adnp2, Ado, Adora1, Adora2a, Adora2b, Adora3, Adpgk, Adprh, Adprm, Adprs, Adra1a, Adra1b, Adra1d, Adra2b, Adrb1, Adrb2, Adrm1, Adsl, Adss1, Adss2, Adtrp,
Aebp1, Aebp2, Aen, Afap1, Afap1l1, Afap1l2, Afdn, Aff1, Aff2, Aff4, Afg1l, Afg2a, Afg3l1, Afmid, Aftph, Aga, Agap1, Agap3, Agbl2, Agbl3, Agbl4, Agbl5, Agfg1, Aggf1, Agk,
Agl, Ago1, Ago2, Ago3, Ago4, Agpat1, Agpat2, Agpat3, Agpat4, Agpat5, Agps, Agr2, Agrn, Agrp, Agtpbp1, Agtr1a, Agtr1b, Agtrap, Ahctf1, Ahcy, Ahcyl1, Ahcyl2, Ahdc1, Ahi1, Ahnak,
Ahnak2, Ahrr, Ahsa1, Ahsa2, AI182371, AI854703, Aida, Aif1l, Aifm1, Aifm2, Aifm3, Aig1, Aimp1, Aimp2, Aip, Aire, Airim, Ajap1, Ak1, AK157302, Ak2, Ak3, Ak4, Ak6, Ak8,
Ak9, Akain1, Akap1, Akap10, Akap11, Akap12, Akap13, Akap17b, Akap5, Akap7, Akap8, Akap8l, Akap9, Akip1, Akirin1, Akirin2, Aknad1, Akr1a1, Akr1b1, Akr1b10, Akr1b7, Akr1c14, Akr1c19, Akr1cl, Akt1,
Akt1s1, Akt2, Akt3, Aktip, Alad, Alas1, Alcam, Aldh16a1, Aldh18a1, Aldh1a2, Aldh1a3, Aldh1b1, Aldh1l1, Aldh1l2, Aldh2, Aldh3a2, Aldh3b1, Aldh4a1, Aldh5a1, Aldh6a1, Aldh7a1, Aldh8a1, Aldh9a1, Aldoa, Aldoc,
Alg1, Alg10, Alg11, Alg12, Alg13, Alg14, Alg2, Alg3, Alg5, Alg6, Alg8, Alg9, Alk, Alkal1, Alkal2, Alkbh1, Alkbh2, Alkbh3, Alkbh4, Alkbh5, Alkbh6, Alkbh7, Alms1, Alox12b, Alox12e,
Alox5, Aloxe3, Alpk1, Alpk3, Alpl, Als2, Als2cl, Alx1, Alyref, Alyreffm1, Amacr, Ambra1, Amd1, Amdhd1, Amdhd2, Amer2, Amer3, Amfr, Amigo1, Amigo2, Ammecr1, Ammecr1l, Amn1, Amot, Amotl1,
Amotl2, Ampd2, Amph, Amz1, Amz2, Anapc1, Anapc10, Anapc11, Anapc13, Anapc15, Anapc16, Anapc2, Anapc4, Anapc5, Anapc7, Ang, Angel1, Angel2, Angpt1, Angptl3, Ank, Ank1, Ank2, Ank3, Ankar,
Ankdd1b, Ankef1, Ankfn1, Ankfy1, Ankhd1, Ankib1, Ankk1, Ankle1, Ankle2, Ankmy2, Ankra2, Ankrd1, Ankrd10, Ankrd12, Ankrd13a, Ankrd13b, Ankrd13c, Ankrd13d, Ankrd16, Ankrd17, Ankrd24, Ankrd26, Ankrd28, Ankrd29, Ankrd33b,
Ankrd34a, Ankrd34b, Ankrd37, Ankrd39, Ankrd40, Ankrd42, Ankrd44, Ankrd45, Ankrd46, Ankrd48, Ankrd50, Ankrd52, Ankrd54, Ankrd55, Ankrd6, Ankrd60, Ankrd63, Ankrd66, Ankrd68, Ankrd9, Anks1b, Anks3, Anks4b, Anks6, Ankzf1,
Anln, Ano1, Ano10, Ano4, Ano5, Ano6, Ano7, Anp32a, Anp32b, Anp32e, Anpep, Antkmt, Antxr2, Anxa11, Anxa2, Anxa2r2, Anxa3, Anxa4, Anxa5, Anxa9, Aoc1, Aox1, Ap1ar, Ap1b1, Ap1g1,
Ap1g2, Ap1m1, Ap1m2, Ap1s1, Ap1s2, Ap2a1, Ap2a2, Ap2b1, Ap3b1, Ap3b2, Ap3m1, Ap3m2, Ap3s1, Ap3s2, Ap4b1, Ap4e1, Ap4m1, Ap5b1, Ap5m1, Ap5s1, Ap5z1, Apaf1, Apba1, Apba2, Apbb1,
Apbb1ip, Apbb2, Apbb3, Apc, Apcdd1, Apeh, Apela, Apex1, Apex2, Aph1a, Aph1b, Aph1c, Api5, Apip, Aplp1, Aplp2, Apobec1, Apobec3, Apoc2, Apod, Apoe, Apoh, Apold1, Apoo, App,
Appbp2, Appl1, Appl2, Aqp1, Aqp11, Aqp3, Aqp5, Aqp9, Aqr, Arap1, Arap2, Arc, Areg, Arel1, Arf1, Arf2, Arf3, Arf4, Arf5, Arf6, Arfgap1, Arfgap2, Arfgef1, Arfgef2, Arfgef3,
Arfip1, Arfip2, Arfrp1, Arg2, Arglu1, Arhgap1, Arhgap10, Arhgap11a, Arhgap12, Arhgap17, Arhgap18, Arhgap19, Arhgap20, Arhgap21, Arhgap22, Arhgap23, Arhgap24, Arhgap26, Arhgap27, Arhgap28, Arhgap29, Arhgap31, Arhgap32, Arhgap33, Arhgap35,
Arhgap36, Arhgap39, Arhgap4, Arhgap42, Arhgap44, Arhgap6, Arhgap8, Arhgdia, Arhgdig, Arhgef1, Arhgef10, Arhgef10l, Arhgef11, Arhgef12, Arhgef15, Arhgef16, Arhgef17, Arhgef18, Arhgef19, Arhgef2, Arhgef25, Arhgef26, Arhgef28, Arhgef3, Arhgef37,
Arhgef39, Arhgef4, Arhgef40, Arhgef5, Arhgef6, Arhgef7, Arid1a, Arid1b, Arid2, Arid3a, Arid3b, Arid3c, Arid4a, Arid4b, Arid5a, Arid5b, Arih1, Arih2, Ark2c, Ark2n, Arl1, Arl10, Arl11, Arl13b, Arl14ep,
Arl15, Arl16, Arl2, Arl2bp, Arl3, Arl4a, Arl4c, Arl5a, Arl5b, Arl5c, Arl6, Arl6ip1, Arl6ip4, Arl6ip6, Arl8a, Arl8b, Armc1, Armc10, Armc2, Armc3, Armc5, Armc6, Armc7, Armc8, Armc9,
Armcx1, Armcx2, Armcx4, Armcx5, Armh1, Armh2, Armh3, Armh4, Arnt, Arnt2, Arpc1a, Arpc1b, Arpc2, Arpc3, Arpc4, Arpc5, Arpc5l, Arpin, Arpp19, Arpp21, Arrb1, Arrb2, Arrdc1, Arrdc3, Arrdc4,
Arsa, Arsb, Arsg, Arsk, Art3, Art4, Art5, Artn, Arv1, Arvcf, As3mt, Asah1, Asap1, Asap2, Asb1, Asb10, Asb13, Asb15, Asb17, Asb3, Asb4, Asb6, Asb7, Ascc1, Ascc2,
Ascl1, Ascl4, Asf1b, Asgr1, Asgr2, Ash1l, Ash2l, Asic1, Asic2, Asic3, Asic4, Asl, Asns, Asnsd1, Aspa, Asph, Asphd1, Asphd2, Aspscr1, Asrgl1, Ass1, Aste1, Astn1, Asxl1, Asxl2,
Asxl3, Asz1, Atad1, Atad2, Atad2b, Atad3a, Atad5, Atat1, Atcay, Ate1, Atf1, Atf2, Atf3, Atf4, Atf5, Atf6, Atf7, Atf7ip, Atf7ip2, Atg10, Atg101, Atg12, Atg13, Atg14, Atg16l1,
Atg16l2, Atg2a, Atg2b, Atg3, Atg4b, Atg4c, Atg4d, Atg5, Atg7, Atg9a, Atg9b, Atic, Atl1, Atl2, Atl3, Atm, Atn1, Atoh1, Atoh8, Atosa, Atosb, Atox1, Atp10d, Atp11a, Atp11c,
Atp12a, Atp13a1, Atp13a2, Atp13a3, Atp13a4, Atp1a1, Atp1a3, Atp1b1, Atp1b2, Atp1b3, Atp2a2, Atp2a3, Atp2b1, Atp2b3, Atp2b4, Atp2c1, Atp2c2, Atp4a, Atp4b, Atp5f1a, Atp5f1b, Atp5f1c, Atp5f1d, Atp5f1e, Atp5if1,
Atp5mc1, Atp5mc2, Atp5mc3, Atp5me, Atp5mf, Atp5mg, Atp5mj, Atp5mk, Atp5pb, Atp5pd, Atp5pf, Atp5po, Atp6ap1, Atp6v0a1, Atp6v0a2, Atp6v0b, Atp6v0c, Atp6v0d1, Atp6v0d2, Atp6v0e, Atp6v1a, Atp6v1b2, Atp6v1c2, Atp6v1d, Atp6v1f,
Atp6v1g2, Atp6v1h, Atp7a, Atp7b, Atp8a1, Atp8a2, Atp8b1, Atp8b2, Atp8b3, Atp8b4, Atp8b5, Atp9a, Atp9b, Atpaf1, Atpaf2, Atpsckmt, Atr, Atraid, Atrip, Atrn, Atrnl1, Atrx, Atxn1, Atxn10, Atxn1l,
Atxn2, Atxn2l, Atxn3, Atxn7, Atxn7l1, Atxn7l2, Atxn7l3, AU040320, AU041133, Auh, Aup1, Aurka, Aurkaip1, Aurkb, Auts2, Aven, Avl9, Avpi1, AW554918, Axdnd1, Axin1, Axin2, Axl, AY074887, Azi2,
Azin1, Azin2, B230104I21Rik, B230217C12Rik, B230307C23Rik, B2m, B3galnt1, B3galnt2, B3galt1, B3galt4, B3galt5, B3galt6, B3gat1, B3gat3, B3glct, B3gnt2, B3gnt5, B3gnt7, B3gnt8, B3gnt9, B430218F22Rik, B4galnt1, B4galnt2, B4galnt3, B4galnt4,
B4galt1, B4galt2, B4galt3, B4galt5, B4galt6, B4galt7, B4gat1, B930094E09Rik, B9d1, B9d2, Baalc, Babam2, Bacc1, Bace1, Bace2, Bach1, Bach2, Bad, Bag1, Bag2, Bag4, Bag5, Bag6, Bahcc1, Bahd1,
Baiap2, Baiap2l1, Baiap2l2, Baiap3, Bambi, Banf1, Bank1, Banp, Bap1, Bard1, Barhl1, Barhl2, Barx1, Barx2, Basp1, Batf2, Batf3, Baz1a, Baz1b, Baz2a, Baz2b, Bbc3, Bbip1, Bbof1, Bbs1,
Bbs10, Bbs12, Bbs5, Bbs7, Bbs9, Bbx, BC016579, BC025920, BC034090, BC049762, BC051142, BC051665, BC106179, Bcam, Bcan, Bcap29, Bcap31, Bcar1, Bcar3, Bcas1, Bcas3, Bcat1, Bcat2, Bccip, Bche,
Bckdha, Bckdhb, Bckdk, Bcl11a, Bcl11b, Bcl2, Bcl2a1c, Bcl2l1, Bcl2l11, Bcl2l12, Bcl2l13, Bcl2l14, Bcl2l15, Bcl3, Bcl6, Bcl6b, Bcl7a, Bcl7b, Bcl7c, Bcl9, Bcl9l, Bclaf1, Bclaf3, Bcor, Bcorl1,
Bcr, Bcs1l, Bdh1, Bdh2, Bdkrb2, Bdnf, Bdp1, Becn1, Begain, Bend3, Bend4, Bend5, Bend6, Bend7, Best1, Bet1l, Bfar, Bfsp1, Bglap3, Bhlhb9, Bhlhe23, Bhlhe40, Bhlhe41, Bhmt2, Bicc1,
Bicd1, Bicd2, Bicdl1, Bid, Bik, Bin1, Bin2, Bin3, Birc2, Birc3, Birc5, Birc6, Bivm, Blcap, Blm, Blmh, Blnk, Bloc1s1, Bloc1s2, Bloc1s3, Bloc1s5, Bloc1s6, Bltp1, Bltp3a, Blvra,
Blvrb, Blzf1, Bmal1, Bmal2, Bmf, Bmi1, Bmp1, Bmp2, Bmp2k, Bmp6, Bmp7, Bmp8a, Bmper, Bmpr1a, Bmpr1b, Bmpr2, Bms1, Bnc1, Bnc2, Bnip1, Bnip2, Bnip3, Bnip3l, Bnipl, Bod1,
Bod1l, Bok, Bola1, Bola2, Bola3, Boll, Bop1, Bora, Borcs6, Borcs7, Borcs8, Bpgm, Bphl, Bpi, Bpifb2, Bpifc, Bpnt1, Bptf, Braf, Brap, Brat1, Brca1, Brca2, Brcc3, Brd1,
Brd10, Brd2, Brd3, Brd4, Brd7, Brd8, Brd9, Brdt, Brf1, Brf2, Bri3, Bri3bp, Brinp1, Brinp2, Brinp3, Brip1, Brix1, Brk1, Brme1, Brms1, Brms1l, Brox, Brpf1, Brpf3, Brsk2,
Brwd1, Bscl2, Bsdc1, Bsg, Bsn, Bspry, Bst2, Btaf1, Btbd1, Btbd10, Btbd19, Btbd2, Btbd3, Btbd8, Btbd9, Btc, Btd, Btf3, Btf3l4, Btg1, Btg2, Btg3, Btg4, Btn2a2, Btrc,
Bub1b, Bud13, Bud23, Bud31, Bysl, Bzw1, Bzw2, C1d, C1qbp, C1ql2, C1ql4, C1qtnf1, C1qtnf2, C1qtnf4, C1qtnf6, C1rb, C2, C2cd2, C2cd3, C2cd4a, C2cd4c, C2cd5, C3, C4bp, C730034F03Rik,
C8a, C8b, C8g, Ca10, Ca11, Ca12, Ca13, Ca14, Ca2, Ca3, Ca4, Ca5a, Ca5b, Ca7, Ca8, Ca9, Caap1, Cab39, Cab39l, Cabcoco1, Cabin1, Cables1, Cables2, Cabp2, Cabp4,
Cabp7, Cabyr, Cacfd1, Cachd1, Cacna1a, Cacna1b, Cacna1c, Cacna1d, Cacna1e, Cacna1g, Cacna1h, Cacna1i, Cacna2d1, Cacna2d2, Cacna2d3, Cacna2d4, Cacnb1, Cacnb2, Cacnb3, Cacnb4, Cacng2, Cacng3, Cacng4, Cacng6, Cacng7,
Cacybp, Cad, Cadm1, Cadm4, Cadps, Cadps2, Cage1, Calb1, Calb2, Calca, Calcoco1, Calcr, Calcrl, Cald1, Calhm2, Calhm3, Calm1, Calm2, Calm3, Caln1, Calr, Calr3, Calr4, Calu, Caly,
Camk1, Camk1d, Camk2b, Camk2d, Camk2n1, Camk2n2, Camk4, Camkk1, Camkk2, Camkmt, Camkv, Caml, Camsap1, Camsap2, Camta1, Camta2, Cand1, Cand2, Cant1, Canx, Cap1, Cap2, Capn1, Capn10, Capn12,
Capn15, Capn2, Capn5, Capn7, Capn9, Capns1, Caprin1, Caprin2, Capstert, Capza1, Capza2, Capzb, Card10, Card19, Carf, Carhsp1, Carinh, Carm1, Carmil1, Carmil3, Carnmt1, Carns1, Cars1, Cars2, Cartpt,
Casc3, Casd1, Cask, Caskin1, Caskin2, Casp2, Casp3, Casp6, Casp7, Casp8, Casp9, Casq2, Casr, Cass4, Cast, Castor1, Castor2, Casz1, Catsper2, Catsper3, Catsperd, Catsperg1, Catsperz, Cav1, Cav2,
Cavin1, Cavin2, Cavin4, Cbarp, Cbfa2t2, Cbfa2t3, Cbfb, Cbl, Cblc, Cbll1, Cbln1, Cbln2, Cbln3, Cbln4, Cbr1, Cbr4, Cbs, Cbx1, Cbx2, Cbx4, Cbx5, Cbx6, Cbx7, Cbx8, Cby1,
Cc2d1a, Cc2d1b, Ccar1, Ccar2, Ccbe1, Ccdc102a, Ccdc106, Ccdc107, Ccdc110, Ccdc116, Ccdc120, Ccdc121rt2, Ccdc122, Ccdc124, Ccdc125, Ccdc126, Ccdc127, Ccdc13, Ccdc134, Ccdc136, Ccdc137, Ccdc138, Ccdc14, Ccdc141, Ccdc146,
Ccdc148, Ccdc149, Ccdc15, Ccdc150, Ccdc152, Ccdc157, Ccdc158, Ccdc160, Ccdc162, Ccdc163, Ccdc167, Ccdc17, Ccdc170, Ccdc171, Ccdc174, Ccdc175, Ccdc177, Ccdc178, Ccdc18, Ccdc184, Ccdc185, Ccdc186, Ccdc188, Ccdc191, Ccdc25,
Ccdc28a, Ccdc3, Ccdc30, Ccdc34, Ccdc38, Ccdc39, Ccdc40, Ccdc43, Ccdc47, Ccdc50, Ccdc51, Ccdc57, Ccdc59, Ccdc6, Ccdc60, Ccdc61, Ccdc62, Ccdc63, Ccdc66, Ccdc68, Ccdc69, Ccdc71, Ccdc71l, Ccdc73, Ccdc74a,
Ccdc77, Ccdc78, Ccdc80, Ccdc83, Ccdc85a, Ccdc85b, Ccdc85c, Ccdc86, Ccdc87, Ccdc88a, Ccdc88c, Ccdc9, Ccdc90b, Ccdc91, Ccdc92, Ccdc92b, Ccdc97, Ccdc9b, Ccer2, Cchcr1, Ccin, Cck, Cckar, Cckbr, Ccl2,
Ccl20, Ccl25, Ccl27a, Ccm2, Ccn1, Ccn2, Ccn4, Ccna1, Ccna2, Ccnb1, Ccnb1ip1, Ccnb2, Ccnc, Ccnd1, Ccnd2, Ccnd3, Ccndbp1, Ccne1, Ccne2, Ccnf, Ccng2, Ccnh, Ccni, Ccnj, Ccnjl,
Ccnk, Ccnl1, Ccnl2, Ccno, Ccnq, Ccnt1, Ccnt2, Ccny, Ccnyl1, Ccp110, Ccpg1, Ccr10, Ccr9, Ccs, Ccsap, Ccser1, Ccser2, Cct3, Cct4, Cct5, Cct6b, Cct7, Cct8, Ccz1, Cd101,
Cd109, Cd151, Cd163, Cd164, Cd1d1, Cd2, Cd200r1, Cd200r1l, Cd209a, Cd209b, Cd22, Cd244a, Cd247, Cd24a, Cd274, Cd276, Cd2ap, Cd300ld, Cd320, Cd37, Cd3e, Cd44, Cd46, Cd47, Cd55,
Cd59b, Cd68, Cd74, Cd81, Cd82, Cd83, Cd99l2, Cda, Cdadc1, Cdan1, Cdc123, Cdc14a, Cdc14b, Cdc16, Cdc20, Cdc20b, Cdc23, Cdc25a, Cdc25b, Cdc25c, Cdc26, Cdc27, Cdc34, Cdc37, Cdc37l1,
Cdc40, Cdc42, Cdc42bpa, Cdc42bpb, Cdc42bpg, Cdc42ep1, Cdc42ep2, Cdc42ep3, Cdc42ep4, Cdc42se1, Cdc42se2, Cdc45, Cdc50a, Cdc5l, Cdc6, Cdc7, Cdc73, Cdca2, Cdca4, Cdca5, Cdca7, Cdca7l, Cdca8, Cdcp1, Cdh1,
Cdh10, Cdh11, Cdh12, Cdh13, Cdh15, Cdh18, Cdh2, Cdh20, Cdh23, Cdh24, Cdh3, Cdh4, Cdh7, Cdh8, Cdhr1, Cdin1, Cdip1, Cdipt, Cdiptos, Cdk1, Cdk10, Cdk11b, Cdk12, Cdk13, Cdk14,
Cdk15, Cdk17, Cdk18, Cdk19, Cdk2, Cdk20, Cdk2ap1, Cdk2ap2, Cdk4, Cdk5, Cdk5r1, Cdk5r2, Cdk5rap1, Cdk5rap2, Cdk5rap3, Cdk6, Cdk7, Cdk8, Cdk9, Cdkal1, Cdkl1, Cdkl2, Cdkl3, Cdkl5, Cdkn1a,
Cdkn1b, Cdkn1c, Cdkn2a, Cdkn2aip, Cdkn2c, Cdnf, Cdo1, Cdon, Cdpf1, Cdr2, Cdr2l, Cds1, Cds2, Cdt1, Cdv3, Cdx1, Cdx2, Cdyl, Cdyl2, Ceacam3, Cebpa, Cebpb, Cebpd, Cebpg, Cebpz,
Cebpzos, Cecr2, Cela3b, Celf1, Celf2, Celf3, Celf4, Celf5, Celf6, Celsr1, Celsr2, Celsr3, Cemip, Cenatac, Cend1, Cenpa, Cenpb, Cenpf, Cenph, Cenpi, Cenpk, Cenpl, Cenpn, Cenpo, Cenpp,
Cenps, Cenpt, Cenpu, Cenpv, Cenpx, Cep104, Cep112, Cep120, Cep126, Cep128, Cep131, Cep135, Cep152, Cep162, Cep170, Cep170b, Cep19, Cep192, Cep250, Cep290, Cep295, Cep350, Cep41, Cep44, Cep57,
Cep57l1, Cep63, Cep68, Cep70, Cep76, Cep78, Cep83, Cep85, Cep89, Cep95, Cep97, Cept1, Cercam, Cerk, Cerkl, Cers1, Cers2, Cers4, Cers5, Cers6, Ces1a, Ces3b, Cetn2, Cetn3, Cetn4,
Cfap100, Cfap119, Cfap126, Cfap184, Cfap20, Cfap20dc, Cfap210, Cfap221, Cfap263, Cfap298, Cfap299, Cfap36, Cfap410, Cfap44, Cfap45, Cfap46, Cfap47, Cfap52, Cfap53, Cfap54, Cfap57, Cfap58, Cfap61, Cfap69, Cfap73,
Cfap74, Cfap77, Cfap91, Cfap97, Cfap97d1, Cfb, Cfh, Cfl2, Cflar, Cftr, Cgas, Cggbp1, Cgn, Cgnl1, Cgref1, Cgrrf1, Chac1, Chac2, Chad, Chadl, Chaf1a, Chaf1b, Champ1, Chchd1, Chchd2,
Chchd2l2, Chchd4, Chchd5, Chchd6, Chchd7, Chd1, Chd1l, Chd2, Chd3, Chd4, Chd5, Chd6, Chd7, Chd8, Chd9, Chdh, Chek1, Chek2, Cherp, Chfr, Chga, Chic2, Chid1, Chit1, Chka,
Chkb, Chl1, Chmp1a, Chmp1b2, Chmp2a, Chmp2b, Chmp3, Chmp4c, Chmp5, Chmp6, Chmp7, Chn1, Chn2, Chordc1, Chp1, Chpf, Chpf2, Chpt1, Chrac1, Chrd, Chrdl1, Chrdl2, Chrm2, Chrm3, Chrna1,
Chrna3, Chrna4, Chrna6, Chrna7, Chrna9, Chrnb1, Chrnb3, Chrne, Chst10, Chst11, Chst15, Chst2, Chst3, Chst5, Chst8, Chst9, Chsy1, Chsy3, Chtf8, Chtop, Chuk, Churc1, Ciao1, Ciao2a, Ciao2b,
Ciao3, Ciapin1, Ciart, Cib1, Cibar1, Cibar2, Cic, Cidea, Cidec, Cilk1, Cilp, Cilp2, Cimap2, Cimap3, Cimip2c, Cimip5, Cinp, Cip2a, Cipc, Cirbp, Cirsr, Cisd1, Cisd2, Cisd3, Cish,
Cit, Cited1, Cited2, Ciz1, Ckap2, Ckap2l, Ckap4, Ckap5, Ckmt1, Cks1b, Cks2, Clasp1, Clasp2, Clba1, Clcc1, Clcf1, Clcn1, Clcn2, Clcn3, Clcn4, Clcn5, Clcn6, Clcn7, Cldn1, Cldn10,
Cldn11, Cldn12, Cldn16, Cldn18, Cldn23, Cldn34a, Cldn34c1, Cldn6, Cldn7, Cldn9, Clec10a, Clec12a, Clec16a, Clec2l, Clec4g, Clgn, Clhc1, Clic1, Clic4, Clic5, Clint1, Clip1, Clip2, Clip3, Clk2,
Clk4, Clmn, Cln3, Cln5, Cln6, Cln8, Clnk, Clns1a, Clock, Clp1, Clpb, Clpp, Clptm1l, Clrn2, Clspn, Clstn1, Clstn2, Clstn3, Clta, Cltb, Cltc, Clu, Cluh, Clvs1, Clvs2,
Clxn, Clybl, Cmah, Cmas, Cmc1, Cmc2, Cmc4, Cmip, Cmklr1, Cmpk1, Cmpk2, Cmss1, Cmtm1, Cmtm3, Cmtm4, Cmtm7, Cmtm8, Cmtr1, Cmtr2, Cmya5, CN725425, Cnbd2, Cnbp, Cndp2, Cnep1r1,
Cnga1, Cnga4, Cnih1, Cnih2, Cnih3, Cnih4, Cnksr1, Cnksr2, Cnksr3, Cnn1, Cnn2, Cnn3, Cnnm2, Cnnm3, Cnnm4, Cnot1, Cnot11, Cnot12, Cnot2, Cnot3, Cnot4, Cnot6, Cnot6l, Cnot7, Cnot8,
Cnot9, Cnp, Cnppd1, Cnpy1, Cnpy2, Cnpy3, Cnpy4, Cnr1, Cnst, Cntd1, Cntfr, Cntln, Cntn2, Cntn4, Cntn5, Cntnap1, Cntnap2, Cntnap3, Cntnap5a, Cntnap5b, Cntnap5c, Cntrl, Cntrob, Coa3, Coa4,
Coa5, Coa6, Coa7, Coa8, Coasy, Cobl, Cobll1, Cog1, Cog2, Cog3, Cog4, Cog5, Cog7, Cog8, Coil, Col10a1, Col11a2, Col12a1, Col13a1, Col14a1, Col15a1, Col16a1, Col18a1, Col1a1, Col1a2,
Col20a1, Col23a1, Col24a1, Col25a1, Col26a1, Col27a1, Col2a1, Col3a1, Col4a1, Col4a2, Col4a3, Col4a4, Col4a5, Col5a1, Col5a3, Col6a2, Col6a3, Col6a5, Col6a6, Col7a1, Col8a1, Col8a2, Col9a2, Colec12, Colq,
Commd1, Commd10, Commd1b, Commd2, Commd3, Commd6, Commd7, Commd9, Comp, Comt, Comtd1, Cop1, Copa, Copb1, Copb2, Cope, Copg1, Copg2, Coprs, Cops2, Cops4, Cops5, Cops6, Cops7a, Cops7b,
Cops8, Cops9, Copz2, Coq10b, Coq2, Coq3, Coq4, Coq5, Coq6, Coq8a, Coq8b, Coq9, Corin, Coro1a, Coro1b, Coro1c, Coro2a, Coro2b, Coro6, Cotl1, Cox10, Cox11, Cox15, Cox16, Cox17,
Cox18, Cox19, Cox20, Cox4i1, Cox4i2, Cox5a, Cox5b, Cox5b-ps, Cox6a1, Cox6b2, Cox6c, Cox7a1, Cox7a2, Cox7c, Cox8c, Coxfa4, Coxfa4l3, Cp, Cpd, Cpe, Cpeb1, Cpeb2, Cpeb3, Cpeb4, Cped1,
Cplane1, Cplane2, Cplx1, Cplx3, Cpm, Cpne1, Cpne2, Cpne4, Cpne5, Cpne7, Cpne8, Cpne9, Cpox, Cpped1, Cpq, Cpsf1, Cpsf2, Cpsf3, Cpsf4, Cpsf4l, Cpsf6, Cpsf7, Cpt1a, Cpt2, Cptp,
Cpxm1, Cpxm2, Cpz, Cr1l, Cr2, Crabp1, Crabp2, Cracd, Cracdl, Cracr2a, Cracr2b, Cramp1, Crat, Crb2, Crb3, Crbn, Crcp, Creb1, Creb3, Creb5, Crebl2, Crebrf, Crebzf, Creld1, Creld2,
Crem, Crhr1, Crhr2, Crim1, Crip1, Crip2, Cript, Cripto, Crispld2, Crk, Crkl, Crlf1, Crlf2, Crlf3, Crls1, Crmp1, Crnkl1, Crocc, Crot, Crtac1, Crtam, Crtap, Crtc1, Crtc2, Cry1,
Cry2, Cryaa, Cryab, Cryba2, Crybg1, Crybg2, Crybg3, Cryga, Crygn, Cryl1, Cryz, Cryzl1, Cryzl2, Csdc2, Csde1, Cse1l, Csf1r, Csf3r, Csgalnact1, Csgalnact2, Csk, Csmd1, Csmd2, Csmd3, Csnk1a1,
Csnk1d, Csnk1e, Csnk1g1, Csnk1g2, Csnk1g3, Csnk2a1, Csnk2a2, Csnk2b, Cspg4, Cspg4b, Cspg5, Cspp1, Csrnp3, Csrp1, Csrp2, Cst12, Cst3, Csta3, Cstad, Cstf1, Cstf2, Cstf3, Ctbp1, Ctbp2, Ctbs,
Ctc1, Ctcf, Ctdnep1, Ctdp1, Ctdsp1, Ctdsp2, Ctdspl, Ctdspl2, Ctf1, Cth, Cthrc1, Ctla2a, Ctla2b, Ctnna1, Ctnna2, Ctnna3, Ctnnal1, Ctnnb1, Ctnnbip1, Ctnnbl1, Ctnnd1, Ctnnd2, Ctns, Ctps1, Ctps2,
Ctr9, Ctsa, Ctsc, Ctsd, Ctse, Ctsg, Ctsh, Ctsj, Ctsk, Ctsl, Ctsll3, Ctso, Cttnbp2, Cttnbp2nl, Ctu1, Ctu2, Ctxn2, Ctxnd1, Cubn, Cuedc1, Cul1, Cul2, Cul3, Cul4a, Cul4b,
Cul5, Cul7, Cul9, Cuta, Cutal, Cutc, Cux1, Cux2, Cuzd1, Cwc15, Cwc22, Cwc25, Cwc27, Cwf19l2, Cx3cl1, Cxcl1, Cxcl16, Cxcl2, Cxcl3, Cxcl5, Cxxc1, Cxxc4, Cxxc5, Cyb561, Cyb561a3,
Cyb561d1, Cyb561d2, Cyb5a, Cyb5b, Cyb5d1, Cyb5d2, Cyb5r1, Cyb5r3, Cyb5r4, Cyb5rl, Cyba, Cybc1, Cybrd1, Cycs, Cyct, Cyfip1, Cyfip2, Cygb, Cyhr1, Cyp11a1, Cyp1a1, Cyp1b1, Cyp20a1, Cyp24a1, Cyp26a1,
Cyp27a1, Cyp27b1, Cyp2ab1, Cyp2j12, Cyp2r1, Cyp2s1, Cyp2t4, Cyp2w1, Cyp39a1, Cyp46a1, Cyp4b1, Cyp4f17, Cyp4v3, Cyp4x1, Cyp51, Cyp7b1, Cypt12, Cyren, Cyria, Cyrib, Cys1, Cysrt1, Cystm1, Cyth1, Cyth2,
Cyth3, Cyyr1, Czib, D030025P21Rik, D130043K22Rik, D16Ertd472e, D17H6S53E, D2hgdh, D330020A13Rik, D3Ertd751e, D430041D05Rik, D5Ertd579e, D630036H23Rik, D630045J12Rik, D7Ertd443e, D930020B18Rik, D930048N14Rik, Dab1, Dab2, Dab2ip, Dach2, Dact1, Dact2, Dad1, Dag1,
Dagla, Daglb, Dalrd3, Dand5, Dap, Dap3, Dapk1, Dapk2, Dapk3, Dapp1, Dars2, Daw1, Daxx, Dazap1, Dazap2, Dazl, Dbf4, Dbi, Dbil5, Dbn1, Dbndd1, Dbndd2, Dbnl, Dbp, Dbr1,
Dbt, Dbx1, Dcaf1, Dcaf10, Dcaf11, Dcaf12l1, Dcaf13, Dcaf17, Dcaf5, Dcaf6, Dcaf7, Dcaf8, Dcakd, Dcbld1, Dcc, Dcdc2a, Dcdc2c, Dchs1, Dchs2, Dclk1, Dclk2, Dclk3, Dclre1a, Dclre1b, Dcn,
Dcp1a, Dcp1b, Dcp2, Dcph1, Dcps, Dctd, Dctn1, Dctn4, Dctn5, Dctn6, Dcun1d1, Dcun1d2, Dcun1d3, Dcun1d4, Dcun1d5, Dcxr, Dda1, Ddah2, Ddb1, Ddb2, Ddc, Ddhd1, Ddhd2, Ddias, Ddit3,
Ddit4, Ddit4l, Ddn, Ddost, Ddr1, Ddrgk1, Ddt, Ddx1, Ddx10, Ddx17, Ddx18, Ddx19a, Ddx19b, Ddx20, Ddx21, Ddx23, Ddx24, Ddx25, Ddx27, Ddx28, Ddx31, Ddx39a, Ddx39b, Ddx3x, Ddx4,
Ddx41, Ddx42, Ddx43, Ddx46, Ddx47, Ddx49, Ddx50, Ddx51, Ddx52, Ddx54, Ddx55, Ddx56, Ddx59, Ddx6, Deaf1, Decr1, Decr2, Dedd, Dedd2, Def6, Def8, Defb26, Defb45, Degs1, Degs1l,
Degs2, Dek, Dele1, Dennd10, Dennd11, Dennd1a, Dennd1b, Dennd2a, Dennd2b, Dennd2c, Dennd2d, Dennd3, Dennd4a, Dennd4b, Dennd5a, Dennd5b, Dennd6a, Dennd6b, Denr, Depdc1a, Depdc1b, Depdc5, Depdc7, Derl1, Derl2,
Derl3, Derpc, Des, Desi1, Desi2, Det1, Deup1, Dffb, Dgat1, Dgat2, Dgcr2, Dgcr6, Dgcr8, Dgka, Dgkb, Dgkd, Dgke, Dgkg, Dgkh, Dgki, Dgkk, Dgkq, Dgkz, Dguok, Dhcr24,
Dhcr7, Dhdds, Dhdh, Dhfr, Dhodh, Dhps, Dhrs1, Dhrs11, Dhrs13, Dhrs3, Dhrs4, Dhrs7, Dhrs9, Dhx15, Dhx16, Dhx29, Dhx30, Dhx32, Dhx33, Dhx34, Dhx35, Dhx38, Dhx40, Dhx58, Dhx8,
Dhx9, Diablo, Diaph1, Diaph2, Diaph3, Dicer1, Dido1, Dimt1, Dio3, Dip2a, Dip2b, Dip2c, Dipk1a, Dipk1b, Dipk1c, Dipk2a, Dipk2b, Diras1, Diras2, Dis3, Dis3l, Dis3l2, Disc1, Disp1, Disp2,
Disp3, Dixdc1, Dkc1, Dkk2, Dlat, Dlc1, Dld, Dleu7, Dlg1, Dlg2, Dlg3, Dlg4, Dlg5, Dlgap1, Dlgap2, Dlgap3, Dlgap4, Dlk1, Dlk2, Dll1, Dll3, Dll4, Dlst, Dlx1, Dlx2,
Dlx3, Dlx4, Dlx6, Dmac1, Dmac2, Dmac2l, Dmap1, Dmbx1, Dmc1, Dmd, Dmgdh, Dmp1, Dmpk, Dmrt1, Dmrt2, Dmrta2, Dmrtb1, Dmrtc1a, Dmtf1, Dmtn, Dmwd, Dmxl1, Dmxl2, Dna2, Dnaaf1,
Dnaaf10, Dnaaf11, Dnaaf19, Dnaaf2, Dnaaf4, Dnaaf6, Dnah11, Dnah2, Dnah6, Dnah7a, Dnah7c, Dnah9, Dnai1, Dnai2, Dnai3, Dnai4, Dnai7, Dnaja1, Dnaja2, Dnaja3, Dnaja4, Dnajb11, Dnajb12, Dnajb14, Dnajb2,
Dnajb3, Dnajb4, Dnajb5, Dnajb6, Dnajb9, Dnajc1, Dnajc11, Dnajc12, Dnajc13, Dnajc14, Dnajc17, Dnajc19, Dnajc2, Dnajc22, Dnajc24, Dnajc25, Dnajc27, Dnajc3, Dnajc4, Dnajc5, Dnajc5b, Dnajc5g, Dnajc6, Dnajc7, Dnajc8,
Dnal1, Dnal4, Dnali1, Dnase2a, Dnase2b, Dner, Dnhd1, Dnlz, Dnm1, Dnm2, Dnmt1, Dnmt3a, Dnmt3b, Dnpep, Dnph1, Dnttip1, Dnttip2, Doc2a, Doc2b, Dock1, Dock10, Dock11, Dock3, Dock4, Dock5,
Dock7, Dock8, Dock9, Dohh, Dok1, Dok2, Dok4, Dok5, Dok6, Dok7, Dolk, Dolpp1, Donson, Dop1a, Dot1l, Dpcd, Dpf1, Dpf3, Dph1, Dph3, Dph5, Dph6, Dph7, Dpm1, Dpp10,
Dpp3, Dpp4, Dpp6, Dpp7, Dpp8, Dppa3, Dpy19l1, Dpy19l2, Dpy19l3, Dpy19l4, Dpy30, Dpyd, Dpysl2, Dpysl3, Dpysl5, Dr1, Dram1, Dram2, Drap1, Draxin, Drc1, Drc10, Drc11, Drc2, Drc3,
Drc4, Drc5, Drc8, Drd1, Drd2, Drd4, Drd5, Drg1, Drg2, Drgx, Drosha, Dsc2, Dscam, Dscc1, Dse, Dsel, Dsg2, Dsg3, Dsn1, Dsp, Dst, Dstn, Dstyk, Dtd1, Dtd2,
Dtl, Dtnb, Dtnbp1, Dtwd1, Dtwd2, Dtx1, Dtx2, Dtx3, Dtx3l, Dtymk, Duox2, Duoxa2, Dus1l, Dus2, Dus4l, Dusp1, Dusp10, Dusp11, Dusp12, Dusp13, Dusp14, Dusp15, Dusp16, Dusp18, Dusp2,
Dusp22, Dusp23, Dusp26, Dusp3, Dusp4, Dusp5, Dusp6, Dusp7, Dusp8, Dut, Dux, Duxf4, Dvl1, Dvl2, Dvl3, Dxo, Dync1h1, Dync1i1, Dync1i2, Dync1li1, Dync1li2, Dync2h1, Dync2i1, Dync2li1, Dynll1
